Organism: Homo sapiens
Source: Gene Ontology annotations
Aspect: biological process
Evidence codes: ISS sequence or structural similarity

Genes annotated directly (2):
- LBX2 (ladybird homeobox 2): involved in, ISS
- WNT5B (Wnt family member 5B): involved in, ISS

GO term: positive regulation of convergent extension involved in gastrulation
Any process that activates or increases the frequency, rate or extent of convergent extension involved in gastrulation.
Identifier: GO:1904105
Synonyms: up regulation of convergent extension involved in gastrulation; up-regulation of convergent extension involved in gastrulation; upregulation of convergent extension involved in gastrulation
Parent terms: is a regulation of convergent extension involved in gastrulation; is a positive regulation of morphogenesis of an epithelium
Regulates: positively regulates convergent extension involved in gastrulation
